Organism: Homo sapiens
Source: Harmonizome dataset Pathway Commons Protein-Protein Interactions
Set type: interacting protein
Association: protein-protein associations from low-throughput or high-throughput protein-protein interaction data
Measurement: association by data aggregation

Genes (8):
- PLG (plasminogen)
- DEDD (death effector domain containing)
- MAX (MYC associated transcriptional regulator X)
- OS9 (OS9 endoplasmic reticulum lectin)
- HNF4A (hepatocyte nuclear factor 4 alpha)
- PLAT (plasminogen activator, tissue type)
- TAF1 (TATA-box binding protein associated factor 1)
- ONECUT1 (one cut homeobox 1)

Gene set: SERPINI1
serpin peptidase inhibitor, clade I (neuroserpin), member 1. This gene encodes a member of the serpin superfamily of serine proteinase inhibitors. The protein is primarily secreted by axons in the brain, and preferentially reacts with and inhibits tissue-type plasminogen activator. It is thought to play a role in the regulation of axonal growth and the development of synaptic plasticity. Mutations in this gene result in familial encephalopathy with neuroserpin inclusion bodies (FENIB), which is a dominantly inherited form of familial encephalopathy and epilepsy characterized by the accumulation of mutant neuroserpin polymers. Multiple alternatively spliced variants, encoding the same protein, have been identified. [provided by RefSeq, Jul 2008] (NCBI Entrez Gene Database, 5274)
Link: http://www.ncbi.nlm.nih.gov/gene/5274
